Cell type: Macrophages, Bone
Species: Mus musculus
Database: singleCellBase
Papers: Regulation of heterotopic ossification by monocytes in a Mouse model of aberrant wound healing
Tissue: Bone

Markers, PMID 32024825 (2):
- F4
- Zfp120 (zinc finger protein 120)

Markers, PMID 32024825 (6):
Arg1, Csfr1, Mrc1, Siglec1, Tgfb1, Tgfbr1

Markers, PMID 32024825 (2):
Zfp120 F4

Markers, PMID 32024825 (6):
Tgfbr1 Arg1 Siglec1 Mrc1 Tgfb1 Csfr1
